MAPK3
Homo sapiens, miEAA, miRTarBase mature

microRNAs (7):
hsa-miR-483-5p, hsa-miR-550a-3p, hsa-miR-320b, hsa-miR-34a-5p, hsa-miR-375-3p, hsa-miR-423-3p, hsa-miR-9-3p
